PD083686
Homo sapiens, Probes & Drugs

Targets (4):
- PIK3CA (phosphatidylinositol-4,5-bisphosphate 3-kinase catalytic subunit alpha): biochemical pActivity 7.8
- PIK3CB (phosphatidylinositol-4,5-bisphosphate 3-kinase catalytic subunit beta): biochemical pActivity 6.74
- PIK3CD (phosphatidylinositol-4,5-bisphosphate 3-kinase catalytic subunit delta): biochemical pActivity 4.46
- PIK3CG (phosphatidylinositol-4,5-bisphosphate 3-kinase catalytic subunit gamma): biochemical pActivity 5.03
